Organism: Mus musculus
Source: Mouse Genome Informatics, Mammalian Phenotype annotations of single-gene genotypes

Genes whose perturbation gives this phenotype (26):
- Chd7 (chromodomain helicase DNA binding protein 7): Chd7<Edy>/Chd7<+> PMID:11919684; Chd7<Flo>/Chd7<+> PMID:15353999; Chd7<Whi>/Chd7<+> PMID:15916118; 2 more
- Crsl: Crsl/Crsl<+> PMID:15916118
- Dlx1 (distal-less homeobox 1): Dlx1<tm1Jlr>/Dlx1<tm1Jlr> PMID:9187081
- Dlx2 (distal-less homeobox 2): Dlx2<tm1Jlr>/Dlx2<tm1Jlr> PMID:7590232; Dlx2<tm1Jlr>/Dlx2<tm1Jlr> PMID:9187081
- Ednra (endothelin receptor type A): Ednra<tm1Hku>/Ednra<tm1Hku> PMID:18199583; Ednra<tm6(Edn1)Hku>/Ednra<+> PMID:19017795
- Emx2 (empty spiracles homeobox 2): Emx2<tm1Pgr>/Emx2<+> PMID:9012509; Emx2<Pdo>/Emx2<+> PMID:20057387
- Eya1 (EYA transcriptional coactivator and phosphatase 1): Eya1<tm1Rilm>/Eya1<+> PMID:10471511
- Fgfr1 (fibroblast growth factor receptor 1): Fgfr1<Hspy>/Fgfr1<+> PMID:15630379; Fgfr1<Hspy>/Fgfr1<+> PMID:21479780
- Fgfr3 (fibroblast growth factor receptor 3): Fgfr3<tm1Llm>/Fgfr3<+> PMID:19073250
- Foxi3 (forkhead box I3): Foxi3<em1Ybz>/Foxi3<em1Ybz> PMID:37041148
- Gas1 (growth arrest specific 1): Gas1<tm1Fan>/Gas1<tm1Fan> PMID:17525797
- Gata3 (GATA binding protein 3): Gata3<tm1Gsv>/Gata3<tm1Gsv> PMID:34383890
- Gdf6 (growth differentiation factor 6): Gdf6<tm1Kng>/Gdf6<tm1Kng> PMID:12606286
- Hoxa2 (homeobox A2): Hoxa2<tm1Ipc>/Hoxa2<tm1Ipc> PMID:7903601; Hoxa2<tm1(tetO)Mllo>/Hoxa2<tm1(tetO)Mllo> PMID:11578867; Hoxa2<tm1Fmr>/Hoxa2<tm1Fmr> PMID:12412013
- Morc2a (microrchidia 2A): Morc2a<em1(IMPC)Wtsi>/Morc2a<em1(IMPC)Wtsi>
- Naglu (alpha-N-acetylglucosaminidase (Sanfilippo disease IIIB)): Naglu<tm1Efn>/Naglu<tm1Efn> PMID:17712420
- Nog (noggin): Nog<tm1Amc>/Nog<+> PMID:18096605
- Pax8 (paired box 8): Pax8<tm1Pgr>/Pax8<tm1Pgr> PMID:14981357
- Pou3f3 (POU domain, class 3, transcription factor 3): Pou3f3<tm1Rmc>/Pou3f3<tm1Rmc> PMID:18697905
- Pou3f4 (POU domain, class 3, transcription factor 4): Pou3f4<tm1Cren>/Y PMID:10407036
- Prrx1 (paired related homeobox 1): Prrx1<tm1Tex>/Prrx1<tm1Tex> PMID:7758948
- Six1 (sine oculis-related homeobox 1): Six1<tm1Mair>/Six1<+> PMID:12874121
- Tbx1 (T-box 1): Tbx1<tm1Dsr>/Tbx1<tm1Dsr> PMID:15469978; Tbx1<tm1.1Dsr>/Tbx1<tm1.1Dsr> PMID:15469978
- Tfap2a (transcription factor AP-2, alpha): Tfap2a<Mhdador>/Tfap2a<+> PMID:15181535
- Tnfrsf11b (tumor necrosis factor receptor superfamily, member 11b (osteoprotegerin)): Tnfrsf11b<tm1Khs>/Tnfrsf11b<tm1Khs> PMID:16564235
- Traf6 (TNF receptor-associated factor 6): Traf6<tm2a(EUCOMM)Wtsi>/Traf6<tm2a(EUCOMM)Wtsi>

Further genes annotated to more specific terms (7):
- Hoxa1 (homeobox A1)
- Foxc2 (forkhead box C2)
- Ece1 (endothelin converting enzyme 1)
- Kl (klotho)
- Pbx1 (pre B cell leukemia homeobox 1)
- Lpy
- Dlx5 (distal-less homeobox 5)

Phenotype: abnormal stapes morphology
any structural anomaly of the smallest and innermost of the three auditory ossicles
Identifier: MP:0005107
Synonyms: abnormal stapes
Parent terms: is a abnormal middle ear ossicle morphology
Child terms with annotated genes: absent stapes (11); abnormal stapes footplate morphology (3); small stapes (5); abnormal stapes annular ligament morphology (2); abnormal stapes head morphology (3); abnormal stapes obturator foramen morphology (5); abnormal stapes crus morpholgy (6)
